# chromosome 15q13.3 microdeletion syndrome

Organism: Rattus norvegicus
Source: Rat Genome Database disease ontology annotations
Evidence codes: ISO sequence orthology; ISS sequence or structural similarity

A chromosomal deletion syndrome that is characterized by intellectual dsability, developmental delay, autism spectrum disorder and seizure, has material basis in autosomal dominant inheritance of partial deletion of the long arm of chromosome 15.

Genes annotated directly (3):
- Chrna7 (cholinergic receptor nicotinic alpha 7 subunit): ISO from CTD; ISO from ClinVar PMID:25741868
- Klf13 (KLF transcription factor 13): ISO from CTD
- Otud7a (OTU deubiquitinase 7A): ISS from MouseDO

Identifier: DOID:0060394
Synonyms: 15q13.3 microdeletion; 15q13.3 microdeletion syndrome; chromosome 15q13.3 deletion syndrome
Parent terms: is a chromosomal deletion syndrome; is a intellectual disability; is a visual epilepsy
